PMC10222578__F6
Homo sapiens, Harmonizome dataset PFOCR Pathway Figure Associations 2024

Interconnection between sfRNA-affected biological processes in ZIKV-infected human brain organoids (Pathway Figure Optical Character Recognition, )

Study: PMC10222578
Link: https://pfocr.wikipathways.org/figures/PMC10222578__F6.html
Set type: pathway
Association: protein-pathway associations extracted from figures in published literature
Measurement: association by literature curation

Genes (25):
- EPHA2 (EPH receptor A2)
- CCND2 (cyclin D2)
- MRGPRD (MAS related GPR family member D)
- DPF3 (double PHD fingers 3)
- KRAS (KRas proto-oncogene, GTPase)
- DLG2 (discs large MAGUK scaffold protein 2)
- F3 (coagulation factor III, tissue factor)
- EGR2 (early growth response 2)
- SCRG1 (stimulator of chondrogenesis 1)
- SMO (smoothened, frizzled class receptor)
- PAX7 (paired box 7)
- USP16 (ubiquitin specific peptidase 16)
- PTEN (phosphatase and tensin homolog)
- ESR1 (estrogen receptor 1)
- FAIM (Fas apoptotic inhibitory molecule)
- MYDGF (myeloid derived growth factor)
- CA11 (carbonic anhydrase 11 (inactive))
- STAB1 (stabilin 1)
- PPBP (pro-platelet basic protein)
- HTATIP2 (HIV-1 Tat interactive protein 2)
- PARP3 (poly(ADP-ribose) polymerase family member 3)
- WLS (Wnt ligand secretion mediator)
- RAB43 (RAB43, member RAS oncogene family)
- MED4 (mediator complex subunit 4)
- CCND1 (cyclin D1)
